MP:0008059 abnormal podocyte foot process morphology
Mus musculus, Enrichr library MGI Mammalian Phenotype 2017

Set type: genes associated with a phenotype

Genes (10):
Pex13, Magi2, Col4a3, Crim1, Ptpro, Nphs1, Fbln1, Lmx1b, Tal1, Nphs2
